# CGCAGAC

Organism: Homo sapiens
Source: miEAA, miRBase Seed family mature

microRNAs (1):
hsa-miR-6767-5p
